# WAY-301718

Organism: Homo sapiens
Source: Probes & Drugs

Targets (11):
- ALDH1A1 (aldehyde dehydrogenase 1 family member A1): biochemical pActivity 4.55
- ALOX15 (arachidonate 15-lipoxygenase): biochemical pActivity 4.4
- FFP: biochemical pActivity 4.3
- FTL (ferritin light chain): biochemical pActivity 4.4
- HPGD (15-hydroxyprostaglandin dehydrogenase): biochemical pActivity 4.65
- HSD17B10 (hydroxysteroid 17-beta dehydrogenase 10): biochemical pActivity 5.1
- MAPT (microtubule associated protein tau): biochemical pActivity 5.4
- POLB (DNA polymerase beta): biochemical pActivity 4.7
- RAB9A (RAB9A, member RAS oncogene family): biochemical pActivity 5.4
- RORC (RAR related orphan receptor C): biochemical pActivity 5.5
- TDP1 (tyrosyl-DNA phosphodiesterase 1): biochemical pActivity 4.45
